# Potter's facies

Organism: Homo sapiens
Source: DisGeNET, all sources
Class: Congenital Abnormality

Score 0.1 to 0.3 (9):
AGT, AGTR1, ACE, PKHD1, REN, ITGA8, FGF20, NPHP3, CEP55

UMLS: C0266619
